# congenital adrenal hyperplasia due to 3-beta-hydroxysteroid dehydrogenase deficiency

Organism: Homo sapiens
Source: GenCC gene-disease validity submissions

Genes (1):
- HSD3B2 (hydroxy-delta-5-steroid dehydrogenase, 3 beta- and steroid delta-isomerase 2): strong (autosomal recessive, Labcorp Genetics (formerly Invitae)) PMID:11196452 PMID:27899157; supportive (autosomal recessive, Orphanet); strong (autosomal recessive, PanelApp Australia) PMID:1363812 PMID:18252794; definitive (autosomal recessive, Natera)

Identifier: MONDO:0008727
